Organism: Homo sapiens
Source: ChEA3 tissue library, skin
Content: genes co-expressed with the factor in samples of this tissue

Co-expressed genes (300):
SOX7, LPAR5, TP63, PPP1R13B, SH3RF2, ESRP1, GRHL2, NECTIN1, YBX3, CKMT1B, MAPK13, KIAA1671, CXCL14, DLX5, CCNI, DLX3, ACVR1B, ZBTB7C, ABLIM1, KLF5, SMG7, MAL2, CCDC6, BARX2, LRATD1,
GATA3, CDC50B, KCTD1, TP53AIP1, ATP6V1C2, NPNT, BLNK, SDR42E1, SACK1C, MTSS1, AUTS2, SOSTDC1, PIK3C2B, CMIP, ALDH2, EGR3, CKMT1A, PERP, KLK1, ZNF750, ESRP2, CDS1, GRIP1, CIDEB, MUC15,
PLB1, DOCK9, DAPL1, PAK6, FGFR2, RIPK4, KRT1, RAB25, PPP1R14C, NCCRP1, GPT2, GPBP1L1, PTK6, MFSD6, IL22RA1, ITM2B, KIAA1217, TTC22, SGPP2, KPLCE, VIPR1, HNRNPA3, TPD52, PARD6G, ALDH3A2,
ALDH3B2, IL20RA, MARK1, VANGL2, BPIFC, JAG1, FOXN1, KLF3, CS, TARDBP, RAPGEFL1, MRTFB, CELSR2, TET3, RAB10, MBOAT2, MPP7, WFDC5, CYP26B1, RP11-452N17.1, BMP7, PLAAT1, HLF, NFIB, FOSL2,
MAST4, CSTA, WIPF2, CCNK, LY6G6C, TRIM29, NMU, MAP7, ZNF185, CAPNS2, CLDN1, ZFP36L1, NECTIN4, NMNAT3, PROM2, XG, H3-3A, STIM2, IQANK1, GSK3B, PCP4L1, PDCD4, SERTAD4, PTPN3, ERMP1,
RCOR1, TMEM254, FBRSL1, ARHGAP40, ZSCAN31, MXD1, WNK1, NHSL3, CTNNBIP1, CRYBG1, AQP3, HNRNPH3, SEMA4A, GAREM1, JAG2, STK24, CCDC120, WIF1, CERS3, TFCP2L1, UNC93A, MYO6, CASP14, RTN3, MAFB,
ARG1, PROSER1, SLAIN2, CLINT1, EPB41L4B, ISOC1, PER3, EFCAB14, TUBA4A, DDI2, ARHGAP32, EMP2, HNRNPUL2, ZNF385A, BHLHE40, TAF4, PPP1R13L, PIP4K2C, ARHGEF35, DOK4, RNF43, CMTM8, CD2AP, SCAF4, TJP1,
HOOK1, TGM5, CD9, CELSR1, MICAL2, CLCA2, PRRG4, PTPN12, KLF8, CYP4X1, ALDH3A1, WASF2, RAB6A, CEBPG, SORD, NIPAL1, RAB5B, LSM14A, RBP1, MOB3B, DLL1, BCL11A, LMO2, GATAD2B, CREG1,
STON2, PRSS16, GJB2, LTB4R, RASSF9, MST1R, ZNF711, GSDMA, HOMER2, SPINT2, ALOX12B, LHX2, KIF21A, RPL22, ELOVL4, WWC1, ERN1, UNC5CL, UBE4B, DSC3, BCL6, CLCA4, KCNJ1, SEMA4B, SDR16C5,
INAVA, LORICRIN, PTP4A1, ETV3, RAC1, TRIM7, RAB3D, CHMP4C, PKP4, ADRB2, CNOT6, REEP4, PPTC7, LGALSL, DLG5, CMAS, MCUR1, SPTSSA, KDM2A, BCL11B, MTMR1, PCGF3, CASZ1, C1orf210, RAB7A,
THEM5, NEURL1B, ARHGEF5, RFX7, P2RY1, LRIT2, FGFR3, GPX3, EMB, PGLYRP3, SERPINB5, DUOXA1, GUCY2C, YWHAZ, CUX2, PRIMA1, PRXL2A, PLEKHF2, AK4, PDZD2, AFTPH, PSORS1C2, NCOA6, SH3D19, TUFT1,
ENDOU, IL18, NIPAL2, ATG9B, HES1, FZD6, VPS36, PITPNM3, WNT7B, IL37, SULT1E1, PTBP3, ALS2CL, IFNLR1, TMEM184A, NFATC3, MYCL, SLC28A3, CDSN, MPZL2, ST6GALNAC2, ANO1, PLEKHA1, GCH1, EPHX3

Transcription factor: OTX1 (orthodenticle homeobox 1)
